Phenotype: impaired coordination (part 1 of 2)
Species: Mus musculus
Database: Mouse Genome Informatics, Mammalian Phenotype annotations of single-gene genotypes
Description: reduced ability to execute integrated movements of muscle
Identifier: MP:0001405
Synonyms: impaired motor coordination
Parent terms: is a abnormal motor coordination/balance
Child terms with annotated genes: impaired limb coordination (82); impaired fine motor coordination (5)

Genes whose perturbation gives this phenotype (472):
- Kalrn: Kalrn<tm2.1Npl>/Kalrn<tm2.1Npl> PMID:23116210; Kalrn<tm2.1Npl>/Kalrn<+> PMID:23116210
- Grm2: Grm2<tm1Nak>/Grm2<tm1Nak> PMID:15753323
- Tmem175: Tmem175<em1Dren>/Tmem175<+> PMID:33505021
- Prkcg: Prkcg<em1Jpka>/Prkcg<em1Jpka> PMID:33478986
- Herc1: Herc1<tbl>/Herc1<tbl> PMID:20041218
- Oca2: Oca2<p-6H>/Oca2<p-6H> PMID:5565073; Oca2<p-25H>/Oca2<p-25H> PMID:5565073
- Ugt1a2: Ugt1<tm1.1Afmu>/Ugt1<tm1.1Afmu> PMID:25062689
- Atxn2: Atxn2<tm1Plt>/Atxn2<tm1Plt> PMID:16293225; Atxn2<tm2.1Aub>/Atxn2<tm2.1Aub> PMID:22956915
- Cntn6: Cntn6<tm1Kwat>/Cntn6<tm1Kwat> PMID:12884264
- Kif1b: Kif1b<tm1Noh>/Kif1b<+> PMID:11389829
- Trak1: Trak1<hyrt>/Trak1<hyrt>
- Ccn4: Ccn4<tm1Lex>/Ccn4<tm1Lex>
- Epm2a: Epm2a<tm1Kzy>/Epm2a<tm1Kzy> PMID:12019206
- Hnrnph2 (heterogeneous nuclear ribonucleoprotein H2): Hnrnph2<em2Jpat>/Y PMID:37463454; Hnrnph2<em1Jpat>/Y PMID:37463454; Hnrnph2<em1Jpat>/Hnrnph2<+> PMID:37463454
- Ccr9 (C-C motif chemokine receptor 9): Ccr9<tm1Dgen>/Ccr9<tm1Dgen>
- Vps13a: Vps13a<tm1Asan>/Vps13a<tm1Asan> PMID:15686477
- st: st/st PMID:16577598
- Klhl1: Klhl1/Atxn8os<tm1.1Mdk>/Klhl1/Atxn8os<tm1.1Mdk> PMID:17005861; Klhl1/Atxn8os<tm1.1Mdk>/Klhl1/Klhl1as<+> PMID:17005861
- Adck2: Adck2<tm1(KOMP)Vlcg>/Adck2<+> PMID:31480808
- Eef1a2: Eef1a2<wst>/Eef1a2<wst> PMID:15835265; Eef1a2<em#Abb>/Eef1a2<+> PMID:32160274
- Prx: Prx<tm2.1Brp>/Prx<tm2.1Brp> PMID:23022068
- Scn8a: Scn8a<Clth>/Scn8a<Clth> PMID:19737145
- Slc18a3: Slc18a3<tm1Mca>/Slc18a3<tm1Mca> PMID:16950158; Slc18a3<tm1Mca>/Slc18a3<+> PMID:16950158
- Cacna1c: Cacna1c<tm1Dgen>/Cacna1c<+>
- Ndufs4: Ndufs4<tm1.1Rpa>/Ndufs4<tm1.1Rpa> PMID:20534480
- Gnptab: Gnptab<nym>/Gnptab<nym> PMID:25107912
- Emd: Emd<tm1Ykh>/Emd<tm1Ykh> PMID:16507906; Emd<tm1Ykh>/Emd<+> PMID:16507906; Emd<tm1Ykh>/Y PMID:16507906
- Cbll: Cbll<Tg(Alb-KL)7-2Mhos>/Cbll<Tg(Alb-KL)7-2Mhos> PMID:16039563
- Slc25a32: Slc25a32<em2Liliu>/Slc25a32<em2Liliu> PMID:35727412; Slc25a32<em1Liliu>/Slc25a32<em2Liliu> PMID:35727412
- Gpr88: Gpr88<tm1.1(cre/GFP)Rpa>/Gpr88<tm1.1(cre/GFP)Rpa> PMID:23064379; Gpr88<tm1.2Ics>/Gpr88<tm1.2Ics> PMID:26188600
- Il10 (interleukin 10): Il10<tm1Cgn>/Il10<tm1Cgn> PMID:18650318
- Ctnnb1: Ctnnb1<Bfc>/Ctnnb1<+> PMID:24614104
- Prex2: Prex2<Gt(RRD186)Byg>/Prex2<Gt(RRD186)Byg> PMID:18334636
- Fgf14: Fgf14<tm1Dor>/Fgf14<tm1Dor> PMID:12123606
- Tor1a: Tor1a<tm4.2Wtd>/Tor1a<tm4.2Wtd> PMID:26370418; Tor1a<tm2Wtd>/Tor1a<tm4.2Wtd> PMID:26370418; Tor1a<tm1Calak>/Tor1a<tm1Calak> PMID:27168150
- Arhgap32: Arhgap32<tm1Taki>/Arhgap32<tm1Taki> PMID:26979507
- Hcn2: Hcn2<ap>/Hcn2<ap> PMID:21593326; Hcn2<m2Btlr>/Hcn2<m2Btlr>
- Spg21: Spg21<tm1Mchan>/Spg21<tm1Mchan> PMID:20661613
- Gaa: Gaa<tm1Rabn>/Gaa<tm1Rabn> PMID:10838256; Gaa<tm2Rabn>/Gaa<tm2Rabn> PMID:10838256
- Astn1: Astn1<tm1Hatn>/Astn1<tm1Hatn> PMID:11861479
- Ddhd2: Ddhd2<tm1Crv>/Ddhd2<tm1Crv> PMID:25267624
- Aga: Aga<tm1Vk>/Aga<tm1Vk> PMID:8946839
- Atp1a3: Atp1a3<Myk>/Atp1a3<+> PMID:26463346; Atp1a3<tm1Ute>/Atp1a3<+> PMID:25523819; Atp1a3<tm1Mika>/Atp1a3<+> PMID:30071271
- Cadps2: Cadps2<tm1Tfr>/Cadps2<tm1Tfr> PMID:17344385
- Kcnma1: Kcnma1<tm1Ruth>/Kcnma1<tm1Ruth> PMID:15194823; Kcnma1<tm1Rwa>/Kcnma1<tm1Rwa> PMID:15184377
- Clcn3: Clcn3<tm1Suc>/Clcn3<tm1Suc> PMID:12059962; Clcn3<tm1Lamb>/Clcn3<tm1Lamb> PMID:12470859; Clcn3<tm1Tjj>/Clcn3<tm1Tjj> PMID:11182090
- Mdga2: Mdga2<Tg(Prnp-PFN1*G118V)838Kiaei>/Mdga2<+> PMID:28040732
- Shank1: Shank1<tm1Shng>/Shank1<tm1Shng> PMID:18272690
- Ube4b (ubiquitination factor E4B): Ube4b<tm1Kei>/Ube4b<+> PMID:16314518
- Shank3: Shank3<tm1Yhj>/Shank3<tm1Yhj> PMID:21558424; Shank3<tm1.2Bux>/Shank3<+> PMID:24652766; Shank3<tm1.2Bux>/Shank3<tm1.2Bux> PMID:24652766; 10 more
- Ccr10: Ccr10/Cntnap1<tm1Bhat>/Ccr10/Cntnap1<tm1Bhat> PMID:16551741
- eqlb: eqlb/eqlb PMID:16972005
- Agtpbp1: Agtpbp1<m3Btlr>/Agtpbp1<m3Btlr> PMID:27831556
- Kcnj11: Kcnj11<tm1Sse>/Kcnj11<tm1Sse> PMID:16530794
- Rgsc1733: Rgsc1733/Rgsc1733<+>
- Ca8: Car8<wdl>/Car8<wdl> PMID:26586559
- Park7: Park7<tm1Shn>/Park7<tm1Shn> PMID:24075852
- Drd2: Drd2<tm1Ebo>/Drd2<tm1Ebo> PMID:7566118; Drd2<tm1Low>/Drd2<tm1Low> PMID:9547254
- Alpl: Alpl<tm1Jlm>/Alpl<tm1Jlm> PMID:9056646
- Tmprss3: Tmprss3<m1Ingm>/Tmprss3<m1Ingm> PMID:21454591
- Cend1: Cend1<tm1.1Rmat>/Cend1<tm1.1Rmat> PMID:20153830
- Abcd1 (ATP-binding cassette, sub-family D member 1): Abcd1<tm1Kds>/Abcd1<tm1Kds> PMID:11875044; Abcd1<tm1Kds>/Y PMID:15489218
- Litchi: Litchi<em1Jnch>/Litchi<em1Jnch> PMID:38433925
- Matr3: Matr3<em1Tcp>/Matr3<em1Tcp> PMID:33082323
- Nrdc: Nrdc<tm1Eiin>/Nrdc<tm1Eiin> PMID:19935654
- Atp1a2: Atp1a2<tm1.1Tmklh>/Atp1a2<+> PMID:26911348
- Hexb: Hexb<tm1Rlp>/Hexb<tm1Rlp> PMID:7550345
- Nes: Nes<tm1Nagy>/Nes<tm1Nagy> PMID:21832185
- Nlk: Nlk<Gt(RRJ297)Byg>/Nlk<+> PMID:23719801
- Dnajc5: Dnajc5<tm1Sud>/Dnajc5<tm1Sud> PMID:15091340
- Hoxc10: Hoxc10<tm1Emca>/Hoxc10<tm1Emca> PMID:19623272
- Agl: Agl<tm1Geno>/Agl<tm1Geno> PMID:25092169
- Bmp7: Bmp7<Tg(BCL2)114Cro>/Bmp7<Tg(BCL2)114Cro> PMID:9013703
- Tsn: Tsn<Gt(OST63223)Lex>/Tsn<Gt(OST63223)Lex> PMID:12944470
- Pitx3: Pitx3<ak>/Pitx3<ak> PMID:15728853
- Adamts7: Adamts7<tm1a(KOMP)Wtsi>/Adamts7<tm1a(KOMP)Wtsi> PMID:25712208
- Usp14: Usp14<nmf375>/Usp14<nmf375> PMID:24358326
- Npc1: Npc1<m1N>/Npc1<m1N> PMID:18160655; Npc1<nmf164>/Npc1<nmf164> PMID:22048958; Npc1<m1N>/Npc1<m1N> PMID:22048958; 6 more
- Psap: Psap<tm2Suz>/Psap<tm2Suz> PMID:23446636; Psap<tm2Ggb>/Psap<tm2Ggb> PMID:18480170; Psap<tm3.1Ggb>/Psap<tm3.1Ggb> PMID:20015957; 3 more
- Slc12a6: Slc12a6<tm1Dlp>/Slc12a6<tm1Dlp> PMID:12368912; Slc12a6<Gt(OST458419)Lex>/Slc12a6<Gt(OST458419)Lex>; Slc12a6<tm1.1Garo>/Slc12a6<tm1.1Garo> PMID:22423107; 1 more
- Atxn1: Atxn1<tm1Hzo>/Atxn1<+> PMID:12086639; Atxn1<tm2Zuk>/Atxn1<tm2Zuk> PMID:10749985; Atxn1<tm2Hzo>/Atxn1<tm2Hzo> PMID:9651231; 1 more
- Trim67: Trim67<tm1.2Slgu>/Trim67<tm1.2Slgu> PMID:29911180
- Atg4b: Atg4b<Gt(A029E06)Wrst>/Atg4b<Gt(A029E06)Wrst> PMID:20577052; Atg4b<Gt(OST264114)Lex>/Atg4b<Gt(OST264114)Lex> PMID:20634410
- Tmco1: Tmco1<em1Smoc>/Tmco1<em1Smoc> PMID:27212239
- Prkar2b: Prkar2b<tm1Gsm>/Prkar2b<tm1Gsm> PMID:9570795
- Mto1: Mto1<Gt(G019A03)Wrst>/Mto1<Gt(G019A03)Wrst> PMID:25506927
- Mapk8ip2: Mapk8ip2<tm1.1Gol>/Mapk8ip2<tm1.1Gol> PMID:21048139
- Fa2h: Fa2h<tm1.1Hama>/Fa2h<tm1.1Hama> PMID:21491498
- Vcp: Vcp<tm1Itl>/Vcp<+> PMID:20957154
- Cln3: Cln3<tm1Blda>/Cln3<tm1Blda> PMID:17855597; Cln3<em1Dprc>/Cln3<em1Dprc> PMID:32601357
- Spart: Spart<tm1.1Xen>/Spart<tm1.1Xen> PMID:22619377
- Sbf2: Sbf2<Gt(XH212)Byg>/Sbf2<Gt(XH212)Byg> PMID:17855448
- Chd6: Chd6<tm1.2Fier>/Chd6<tm1.2Fier> PMID:20111866
- Nxph3: Nxph3<tm1.1Mami>/Nxph3<tm1.1Mami> PMID:16055736
- Akap5: Akap5<tm1.1Jsco>/Akap5<tm1.1Jsco> PMID:18711127
- B4galt2: B4galt2<tm1Masn>/B4galt2<tm1Masn> PMID:19265195
- nur46: nur46/nur46
- Foxp2: Foxp2<tm2.2Woen>/Foxp2<+> PMID:19490899
- Arcn1: Arcn1<nur17>/Arcn1<nur17> PMID:20502676
- Sp4: Sp4<tm3(Sp4)Krc>/Sp4<tm3(Sp4)Krc> PMID:15558077
- Nkx2-1 (NK2 homeobox 1): Nkx2-1<tm1Shk>/Nkx2-1<+> PMID:11854318
- Mapk6 (mitogen-activated protein kinase 6): Mapk6<tm1Melo>/Mapk6<tm1Melo> PMID:19805361
- Ptprg: Ptprg<tm1Shar>/Ptprg<tm1Shar> PMID:16782895
- Timm23: Timm23<Gt(W023C08)Wrst>/Timm23<+> PMID:19111522
- Rnf103 (ring finger protein 103): Rnf103<tm1.1Thg>/Rnf103<tm1.1Thg> PMID:18958194
- Clta: Clta<tm1.2Fmb>/Clta<tm1.2Fmb> PMID:32907943
- Tnf: Tnf<tm1Ljo>/Tnf<tm1Ljo> PMID:10411942
- Htr2c: Htr2c<tm1.1Eme>/Y PMID:20394819
- p23-ST1: p23-ST1/p23-ST1 PMID:19924295
- Itpr1: Itpr1<opt>/Itpr1<opt> PMID:9302515
- Mbd5: Mbd5<Gt(Ayu21-B205)Imeg>/Mbd5<+> PMID:25001218
- Mapt: Mapt<tm1(Mecp2)Jae>/Mapt<tm1(Mecp2)Jae> PMID:22378884
- Stim1: Stim1<tm1.1Pg>/Stim1<+> PMID:31666234
- Tmem106b: Tmem106b<em1Damme>/Tmem106b<em1Damme> PMID:32160553
- Gria3 (glutamate receptor, ionotropic, AMPA3 (alpha 3)): Gria3<tm1.1Rsp>/Y PMID:16436610
- Bdnf: Bdnf<tm1(Ntf3)Pern>/Bdnf<tm1(Ntf3)Pern> PMID:12620975
- Opa1: Opa1<M1Bewi>/Opa1<+> PMID:19815013; Opa1<tm1.1Geno>/Opa1<+> PMID:23250881
- Atp2b1 (ATPase, Ca++ transporting, plasma membrane 1): Atp2b1<Tg(Thy1-CHMP2B*)1Rene>/Atp2b1<+> PMID:27329763; Atp2b1<Tg(Thy1-CHMP2B*)1Rene>/Atp2b1<Tg(Thy1-CHMP2B*)1Rene> PMID:27329763
- Epg5: Epg5<tm1Ygz>/Epg5<tm1Ygz> PMID:23479740
- Ptprz1: Ptprz1<tm1Vlcg>/Ptprz1<tm1Vlcg> PMID:19428613
- C1ql3 (C1q-like 3): C1ql3<tm1.2Sud>/C1ql3<tm1.2Sud> PMID:27478018
- Gcdh: Gcdh<tm1Dmk>/Gcdh<tm1Dmk> PMID:11854167; Gcdh<tm1Dmk>/Gcdh<tm1Dmk> PMID:28545977
- Grin3b: Grin3b<tm1Yaha>/Grin3b<tm1Yaha> PMID:17880385
- Zfp212: Zfp212<em1Jhsn>/Zfp212<em1Jhsn> PMID:34815492
- Aifm1: Aifm1<Hq>/Aifm1<Hq> PMID:18791645; Aifm1<Hq>/Y PMID:18791645
- Slc6a8: Slc6a8<tm1.2Lbar>/Y PMID:27466184
- Cfap276: Cfap276<em1Fuxi>/Cfap276<em1Fuxi> PMID:31199454; Cfap276<em1Fuxi>/Cfap276<+> PMID:31199454; Cfap276<em2.1Fuxi>/Cfap276<+> PMID:32592472; 1 more
- Arhgap10: Arhgap10<m1Anu>/Arhgap10<m1Anu>
- Gbx1: Gbx1<tm1Mrh>/Gbx1<tm1Mrh> PMID:24010020
- Rorb: Rorb<tm1Mba>/Rorb<tm1Mba> PMID:9670004
- Gtf2ird1: Gtf2ird1<tm1Hrd>/Gtf2ird1<tm1Hrd> PMID:20007321; Gtf2ird1<tm1Hrd>/Gtf2ird1<tm1Hrd> PMID:22198572; Gtf2ird1<Tg(Alb1-Myc)166.8Sst>/Gtf2ird1<Tg(Alb1-Myc)166.8Sst> PMID:22652393; 1 more
- Camkmt: Camkmt<tm1Rpav>/Camkmt<tm1Rpav> PMID:26247364
- Lepr: Lepr<m8Btlr>/Lepr<m8Btlr>
- Shank2 (SH3 and multiple ankyrin repeat domains 2): Shank2<tm1Mgle>/Shank2<tm1Mgle> PMID:27903723
- Fmr1 (fragile X messenger ribonucleoprotein 1): Fmr1<tm2Cgr>/Y PMID:15876460; Fmr1<tm1Cgr>/Y PMID:19016890
- Phyhipl: Phyhipl<em1Tsdk>/Phyhipl<em1Tsdk> PMID:33712038
- Ankfy1: Ankfy1<Gt(RRE069)Byg>/Ankfy1<+> PMID:28588446
- Smpd1: Smpd1<tm1Wst>/Smpd1<tm1Wst> PMID:7600574
- pogo: pogo/pogo PMID:11252176
- Susd4 (sushi domain containing 4): Susd4<tm1Lex>/Susd4<tm1Lex> PMID:32179479
- Clip2: Clip2<tm1.1Gal>/Clip2<tm1.1Gal> PMID:12195424; Clip2<tm1.1Gal>/Clip2<+> PMID:12195424
- Tacr1: Tacr1<tm1Sph>/Tacr1<tm1Sph> PMID:9748515
- Q (quinky): Q/Q<+>
- Myt1l: Myt1l<em1Mwer>/Myt1l<+> PMID:35538503
- Kcna2: Kcna2<Pgu>/Kcna2<Pgu> PMID:20696761; Kcna2<Pgu>/Kcna2<+> PMID:20696761
- Sez6l: Sez6l<tm1Hta>/Sez6l<tm1Hta> PMID:16814779
- Ebf2: Ebf2<tm1Ggc>/Ebf2<tm1Ggc> PMID:12466206
- Fev (FEV transcription factor, ETS family member): Fev<tm1Esd>/Fev<tm1Esd> PMID:12546819
- Atm: Atm<tm1Awb>/Atm<tm1Awb> PMID:8689683
- Pycr2: Pycr2<tm1.1Brre>/Pycr2<tm1.1Brre> PMID:32330411
- Herc2: Herc2<Gt(AR0530)Wtsi>/Herc2<+> PMID:27528230
- Syne1: Syne1<tm1.1Mcn>/Syne1<tm1.1Mcn> PMID:19008300
- Ermn: Ermn<tm1Bcgen>/Ermn<tm1Bcgen> PMID:32530539
- Trmt10a: Trmt10a<em1Tomik>/Trmt10a<em1Tomik> PMID:38950903
- Kcne1: Kcne1<tm1Sfh>/Kcne1<tm1Sfh> PMID:8982171
- Grn: Grn<tm1Blrl>/Grn<tm1Blrl> PMID:22062772; Grn<tm1.1Hiok>/Grn<+> PMID:29382817
- Calb2: Calb2<tm1Map>/Calb2<tm1Map> PMID:10220453; Calb2<tm2.1(cre/ERT2)Zjh>/Calb2<tm2.1(cre/ERT2)Zjh>
- Egr2: Egr2<tm1Jmi>/Egr2<tm1Jmi> PMID:15695336
- Myo15a: Myo15a<m1Btlr>/Myo15a<m1Btlr>
- Olfm2: Olfm2<tm1.1Sit>/Olfm2<tm1.1Sit> PMID:25218043
- Wfs1: Wfs1<tm1.1Bedel>/Wfs1<tm1.1Bedel> PMID:37386014
- Cers6: Cers6<tm1.1Kwi>/Cers6<tm1.1Kwi> PMID:23760501
- Abl2: Abl2<tm1Ajk>/Abl2<tm1Ajk> PMID:9883720
- Mapk10 (mitogen-activated protein kinase 10): Mapk10<tm1Flv>/Mapk10<tm1Flv> PMID:14704277
- Gabra1: Gabra1<tm2Geh>/Gabra1<tm2Geh> PMID:15660664; Gabra1<tm2.1Geh>/Gabra1<+> PMID:15660664; Gabra1<tm2Geh>/Gabra1<+> PMID:15660664
- Rpl27a: Rpl27a<Sfa>/Rpl27a<+> PMID:21674502
- Syap1: Syap1<tm1a(EUCOMM)Hmgu>/Y PMID:31118165
- Abhd12: Abhd12<tm1Crv>/Abhd12<tm1Crv> PMID:23297193
- Prnp: Prnp<tm1Miy>/Prnp<tm1Miy> PMID:8606772; Prnp<tm2Lnq>/Prnp<tm2Lnq> PMID:23959875; Prnp<tm3Lnq>/Prnp<tm3Lnq> PMID:23959875
- Camk4: Camk4<tm1Arm>/Camk4<tm1Arm> PMID:11069976
- Cacng2 (calcium channel, voltage-dependent, gamma subunit 2): Cacng2<stg>/Cacng2<stg> PMID:15283975
- Musk: Musk<tm1.1Vwi>/Musk<tm2Vwi> PMID:18718936
- Sacs: Sacs<tm2Bebr>/Sacs<tm2Bebr> PMID:25260547; Sacs<tm2Bebr>/Sacs<+> PMID:25260547
- Fbxo41 (F-box protein 41): Fbxo41<tm1(KOMP)Vlcg>/Fbxo41<tm1(KOMP)Vlcg> PMID:26063905
- Cp: Cp<tm1Samd>/Cp<tm1Samd> PMID:12151537
- Kmt2d: Kmt2d<bapa>/Kmt2d<bapa> PMID:30891914
- Tlr3: Tlr3<tm1Flv>/Tlr3<tm1Flv> PMID:20713712
- Stau2: Stau2<Gt(RRG396)Byg>/Stau2<Gt(RRG396)Byg> PMID:30979012
- Abcd2: Abcd2<tm1Apuj>/Abcd2<tm1Apuj> PMID:16223892
- Cstb: Cstb<tm1Rm>/Cstb<tm1Rm> PMID:9806543
- Dcaf6: Dcaf6<tm1.1Ntuy>/Dcaf6<tm1.1Ntuy> PMID:26430214
- Ighmbp2: Ighmbp2<em1Cx>/Ighmbp2<em1Cx> PMID:36413117
- Nox3 (NADPH oxidase 3): Nox3<het-3J>/Nox3<het-3J> PMID:15014044; Nox3<het-R96>/Nox3<het-R96> PMID:15014044; Nox3<het-R542>/Nox3<het-R542> PMID:15014044
- Neurod2: Neurod2<tm1Tap>/Neurod2<tm1Tap> PMID:11356028; Neurod2<tm1Tap>/Neurod2<+> PMID:11356028
- Ttpa: Ttpa<tm1Hsz>/Ttpa<tm1Hsz> PMID:11752462
- Grm7: Grm7<tm1Dgen>/Grm7<tm1Dgen>
- Fign (fidgetin): Fign<fi>/Fign<fi>
- Lmna: Lmna<tm1Gbon>/Lmna<tm1Gbon> PMID:15548545
- Snap25: Snap25<Bdr>/Snap25<+> PMID:17283335
- Fas: Fas<lpr>/Fas<lpr> PMID:8496852
- Cpeb4: Cpeb4<tm1a(EUCOMM)Wtsi>/Cpeb4<tm1a(EUCOMM)Wtsi> PMID:27381259
- Ty: Ty/Ty<+>
- Ppt1: Ppt1<tm1.1Dprc>/Ppt1<tm1.1Dprc> PMID:25205113
- Enho (energy homeostasis associated): Enho<tm1Cmwo>/Enho<tm1Cmwo> PMID:25074942
- Lrrc4b: Lrrc4b<tm1Lex>/Lrrc4b<tm1Lex> PMID:31166939
- Ptpn4 (protein tyrosine phosphatase, non-receptor type 4): Ptpn4<tm1Tya>/Ptpn4<tm1Tya> PMID:17953619
- Dgkg (diacylglycerol kinase, gamma): Dgkg<tm1Yash>/Dgkg<tm1Yash> PMID:32033984
- Scn4a: Scn4a<m1Aaa>/Scn4a<+> PMID:25348630
- Ntf5: Ntf5<tm1Par>/Ntf5<tm1Par> PMID:10681461
- Hipk2: Hipk2<tm1Ejh>/Hipk2<tm1Ejh> PMID:17159989
- Zswim6: Zswim6<tm1.2Itl>/Zswim6<tm1.2Itl> PMID:28433741
- Slc7a8: Slc7a8<tm1Dgen>/Slc7a8<tm1Dgen>; Slc7a8<tm1Geno>/Slc7a8<tm1Geno> PMID:29355479
- Mecp2: Mecp2<tm1Hzo>/Y PMID:12160743; Mecp2<tm1Hzo>/Mecp2<+> PMID:12160743; Mecp2<tm1Pplt>/Y PMID:16467389; 17 more
- Mid1: Mid1<tm1Mero>/Y PMID:20181585
- Tmod2: Tmod2<tm1Hzo>/Tmod2<tm1Hzo> PMID:12799133; Tmod2<tm2Hzo>/Tmod2<tm2Hzo> PMID:12799133
- Discn: Discn<em1Zhgp>/Discn<em1Zhgp> PMID:34552092
- Mbp: Mbp<shi>/Mbp<shi> PMID:8787862
- Pla2g6: Pla2g6<tm1Turk>/Pla2g6<tm1Turk> PMID:18202189; Pla2g6<tm1Tsu>/Pla2g6<tm1Tsu> PMID:18305254; Pla2g6<tm1.1Hlw>/Pla2g6<tm1.1Hlw> PMID:30088174
- Arid1b: Arid1b<em1Iha>/Arid1b<+> PMID:28867767
- Slc17a7 (solute carrier family 17 (sodium-dependent inorganic phosphate cotransporter), member 7): Slc17a7<tm1Edw>/Slc17a7<tm1Edw> PMID:15118123
- Nlgn3: Nlgn3<tm1.1Htz>/Y PMID:19360662
- Gpr37: Gpr37<tm2Gtva>/Gpr37<tm2Gtva> PMID:15218106
- Nr4a2: Nr4a2<tm1Omc>/Nr4a2<+> PMID:15589522
- Ptprr: Ptprr<tm1Wjh>/Ptprr<tm1Wjh> PMID:17266727
- Bace1: Bace1<tm1Psa>/Bace1<tm1Psa> PMID:23792428
- Hsd17b4: Hsd17b4<tm1Baes>/Hsd17b4<tm1Baes> PMID:23777740
- Drg2: Drg2<tm1Jgwp>/Drg2<tm1Jgwp> PMID:31861806
- Zfyve26: Zfyve26<tm1.1Cahb>/Zfyve26<tm1.1Cahb> PMID:24367272
- Adam11 (a disintegrin and metallopeptidase domain 11): Adam11<tm1Sag>/Adam11<tm1Sag> PMID:16504143
- Sez6: Sez6<tm1.1Sest>/Sez6<tm1.1Sest> PMID:18031681
- Tardbp: Tardbp<em1Rhbr>/Tardbp<em1Rhbr> PMID:29556029; Tardbp<em1Rhbr>/Tardbp<+> PMID:29556029; Tardbp<tm3.1Ckjs>/Tardbp<+> PMID:31964415
- Pcdha9: Pcdha9<em1Zhxu>/Pcdha9<em1Zhxu> PMID:38467605; Pcdha9<em1Zhxu>/Pcdha9<+> PMID:38467605; Pcdha9<em2Zhxu>/Pcdha9<em2Zhxu> PMID:38467605
- Slc18a2: Slc18a2<tm2Kmo>/Slc18a2<tm2Kmo> PMID:11463816
- Acbd5: Acbd5<tm1a(EUCOMM)Wtsi>/Acbd5<tm1a(EUCOMM)Wtsi> PMID:33244184
- Frzb: Frzb<tm1Dgen>/Frzb<tm1Dgen>
- Htra2 (HtrA serine peptidase 2): Htra2<tm1Jdo>/Htra2<tm1Jdo> PMID:15509788; Htra2<tm1.2Hohj>/Htra2<tm1.2Hohj> PMID:25531304
- Pcdh15: Pcdh15<m3Btlr>/Pcdh15<m3Btlr>
- Klf9: Klf9<tm1Yfk>/Klf9<tm1Yfk> PMID:12640131
- Eif2b5: Eif2b5<tm1Itl>/Eif2b5<tm1Itl> PMID:20826436; Eif2b5<tm1.1Vdk>/Eif2b5<tm1.1Vdk> PMID:26974157; Eif2b5<tm1.1Sidr>/Eif2b5<tm1.1Sidr> PMID:30624206
- Camk2b: Camk2b<tm1Yelg>/Camk2b<tm1Yelg> PMID:19503086; Camk2b<tm1.1Ics>/Camk2b<tm1.1Ics> PMID:25127391
- Crebbp: Crebbp<tm2Pkb>/Crebbp<tm2Pkb> PMID:26730956
- Elavl3 (ELAV like RNA binding protein 3): Elavl3<tm1.1Rbd>/Elavl3<tm1.1Rbd> PMID:22998874
- Faf1: Faf1<Gt(XK588)Byg>/Faf1<Gt(XK588)Byg> PMID:23307929
- Coq8a: Coq8a<tm1.1Ics>/Coq8a<tm1.1Ics> PMID:27499294
- Grin2a: Grin2a<tm1Rsp>/Grin2a<tm1Rsp> PMID:9458051; Grin2a<tm1.1Nhk>/Grin2a<tm1.1Nhk> PMID:23201971
- Dst: Dst<dt-33J>/Dst<dt-33J>; Dst<dt-J>/Dst<dt-J> PMID:16087202; Dst<Tg4>/Dst<Tg4> PMID:24381311
- Frrs1l: Frrs1l<tm1b(EUCOMM)Hmgu>/Frrs1l<tm1b(EUCOMM)Hmgu> PMID:30692144
- Setx: Setx<tm1.1Als>/Setx<+> PMID:29725819
- Zscan10: Zscan10<Gt(285B6)1.1Cmhd>/Zscan10<Gt(285B6)1.1Cmhd> PMID:25111779
- Acer3: Acer3<tm1Cmao>/Acer3<tm1Cmao> PMID:26474409
- Ddc: Ddc<tm1.1Nwlh>/Ddc<tm1.1Nwlh> PMID:23275025; Ddc<tm1Umon>/Ddc<tm1Umon> PMID:28973165
- Otud7a: Otud7a<em1Cpsc>/Otud7a<em1Cpsc> PMID:29395075
- Ppargc1a (peroxisome proliferative activated receptor, gamma, coactivator 1 alpha): Ppargc1a<tm1Dpk>/Ppargc1a<tm1Dpk> PMID:32439544
- Cwh43: Cwh43<em1Mdj>/Cwh43<em1Mdj> PMID:33459505; Cwh43<em1Mdj>/Cwh43<+> PMID:33459505; Cwh43<em1Mdj>/Cwh43<em2Mdj> PMID:33459505
- Vdr: Vdr<tm1Ska>/Vdr<tm1Ska> PMID:15639181
- Micu1: Micu1<em#Fink>/Micu1<em#Fink> PMID:27477272
- Tcap: Tcap<tm1Mkc>/Tcap<tm1Mkc> PMID:20233748
